Pathway: valine, leucine and isoleucine biosynthetic pathway
Species: Homo sapiens
Database: Rat Genome Database Pathway Ontology annotations
Description: Those metabolic pathways involved in the synthesis of valine, leucine and isoleucine - the three, dietary essential, branched amino acids.
Identifier: PW:0000072
Parent terms: is a amino acid metabolic pathway (KEGG)
Evidence codes: IEA electronic annotation; ISO sequence orthology

Genes annotated directly (1):
- BCAT2 (branched chain amino acid transaminase 2): IEA from KEGG; ISO PMID:11733007

Genes annotated directly: IEA from KEGG (10):
- BCAT1 (branched chain amino acid transaminase 1)
- IARS1 (isoleucyl-tRNA synthetase 1)
- IARS2 (isoleucyl-tRNA synthetase 2, mitochondrial)
- LARS1 (leucyl-tRNA synthetase 1)
- LARS2 (leucyl-tRNA synthetase 2, mitochondrial)
- PDHA1 (pyruvate dehydrogenase E1 subunit alpha 1)
- PDHA2 (pyruvate dehydrogenase E1 subunit alpha 2)
- PDHB (pyruvate dehydrogenase E1 subunit beta)
- VARS1 (valyl-tRNA synthetase 1)
- VARS2 (valyl-tRNA synthetase 2, mitochondrial)
